Organism: Mus musculus
Source: Alliance of Genome Resources disease annotations
Evidence codes: IEA electronic annotation

Associated genes (1):
- Abcc1 (ATP-binding cassette, sub-family C member 1): implicated via orthology, IEA based on ABCC1 (Hsa)

Disease: autosomal dominant nonsyndromic deafness 77
An autosomal dominant nonsyndromic deafness that has material basis in heterozygous mutation in the ABCC1 gene on chromosome 16p13.11.
Identifier: DOID:0112168
Synonyms: ABCC1-RELATED CONDITION; autosomal dominant deafness 77; DFNA77; HEARING LOSS, AUTOSOMAL DOMINANT 77
Parent terms: is a autosomal dominant nonsyndromic deafness
